Set: MP_INCREASED_ERYTHROPOIETIN_LEVEL
Species: Mus musculus
Database: MSigDB 2026.2.Mm, Mammalian Phenotype Ontology
Description: greater fluid or tissue concentration of a sialic acid-containing glycoprotein hormone that enhances erythropoiesis and participates in wound healing; it is formed in the kidney and liver and can be detected in plasma and urine
Exact source: MP:0011287

Members (8):
Ank1 Atp4a Bpgm Edn2 Epas1 Gt(ROSA)26Sor Kcne2 Prkab1
